Disease: dystonia 25
Species: Saccharomyces cerevisiae S288C
Database: Alliance of Genome Resources disease annotations
Description: A multifocal dystonia that is characterized by cervical, laryngeal and hand-forearm dystonia, and has material basis in autosomal dominant inheritance of heterozygous mutation in the GNAL gene on chromosome 18p11.
Identifier: DOID:0090055
Synonyms: DYT25
Parent terms: is a autosomal dominant disease; is a multifocal dystonia
Evidence codes: IEA electronic annotation

Associated genes (1):
- GPA1 (guanine nucleotide-binding protein subunit alpha): implicated via orthology, IEA based on GNAL (Hsa)
